Organism: Xenopus laevis
Source: Gene Ontology annotations
Aspect: biological process
Evidence codes: IEA electronic annotation

Genes annotated directly: acts upstream of or within, IEA (5):
evl.L, evl.S, fchsd2.L, pfn1.L, pfn1.S

Further genes annotated to more specific terms (67):
- abitram.S (actin binding transcription modulator S homeolog)
- ap1ar.L (adaptor related protein complex 1 associated regulatory protein L homeolog)
- ap1ar.S (adaptor related protein complex 1 associated regulatory protein S homeolog)
- arhgef10.L (Rho guanine nucleotide exchange factor 10 L homeolog)
- arhgef10.S (Rho guanine nucleotide exchange factor 10 S homeolog)
- arhgef10l.L (Rho guanine nucleotide exchange factor 10 like L homeolog)
- arpc5.L (actin related protein 2/3 complex subunit 5 L homeolog)
- arpc5l.L (actin related protein 2/3 complex subunit 5-like L homeolog)
- arpc5l.S (actin related protein 2/3 complex subunit 5-like S homeolog)
- arpin.L (actin related protein 2/3 complex inhibitor L homeolog)
- baiap2l1.L (BAI1 associated protein 2 like 1 L homeolog)
- baiap2l1.S (BAI1 associated protein 2 like 1 S homeolog)
- capza1.L (capping actin protein of muscle Z-line subunit alpha 1 L homeolog)
- capza2.L (capping actin protein of muscle Z-line subunit alpha 2 L homeolog)
- capza2.S (capping actin protein of muscle Z-line subunit alpha 2 S homeolog)
- capzb.L (capping actin protein of muscle Z-line subunit beta L homeolog)
- capzb.S (capping actin protein of muscle Z-line subunit beta S homeolog)
- cyfip1.L (cytoplasmic FMR1 interacting protein 1 L homeolog)
- cyfip2.S (cytoplasmic FMR1 interacting protein 2 S homeolog)
- cyria.L (CYFIP related Rac1 interactor A L homeolog)
- cyria.S (CYFIP related Rac1 interactor A S homeolog)
- cyrib.L (CYFIP related Rac1 interactor B L homeolog)
- fchsd1.S (FCH and double SH3 domains 1 S homeolog)
- gsn.L (gelsolin L homeolog)
- gsn.S (gelsolin S homeolog)
- hip1.S (huntingtin interacting protein 1 S homeolog)
- hip1r.L (huntingtin interacting protein 1 related L homeolog)
- hip1r.S (huntingtin interacting protein 1 related S homeolog)
- kank1.L (KN motif and ankyrin repeat domains 1 L homeolog)
- kank1.S (KN motif and ankyrin repeat domains 1 S homeolog)
- kank2.L (KN motif and ankyrin repeat domains 2 L homeolog)
- kank2.S (KN motif and ankyrin repeat domains 2 S homeolog)
- kank3.L (KN motif and ankyrin repeat domains 3 L homeolog)
- kank3.S (KN motif and ankyrin repeat domains 3 S homeolog)
- kank4.L (KN motif and ankyrin repeat domains 4 L homeolog)
- kank4.S (KN motif and ankyrin repeat domains 4 S homeolog)
- limch1.L (LIM and calponin homology domains 1 L homeolog)
- lmod1.S (leiomodin 1 S homeolog)
- lmod2.L (leiomodin 2 L homeolog)
- lmod2.S (leiomodin 2 S homeolog)
- lmod3.L (leiomodin 3 L homeolog)
- lmod3.S (leiomodin 3 S homeolog)
- lpar1.L (lysophosphatidic acid receptor 1 L homeolog)
- lpar1.S (lysophosphatidic acid receptor 1 S homeolog)
- nck1.L (NCK adaptor protein 1 L homeolog)
- nck1.S (NCK adaptor protein 1 S homeolog)
- nck2.L (NCK adaptor protein 2 L homeolog)
- nck2.S (NCK adaptor protein 2 S homeolog)
- pfn2.L (profilin 2 L homeolog)
- sptb.L (spectrin beta, erythrocytic L homeolog)
- sptbn1.L (spectrin, beta, non-erythrocytic 1 L homeolog)
- sptbn2.L (spectrin, beta, non-erythrocytic 2 L homeolog)
- sptbn4.L (spectrin, beta, non-erythrocytic 4 L homeolog)
- ssh1.L (slingshot protein phosphatase 1 L homeolog)
- ssh2.L (slingshot protein phosphatase 2 L homeolog)
- ssh3.L (slingshot protein phosphatase 3 L homeolog)
- tmod1.L (tropomodulin 1 L homeolog)
- tmod2.L (tropomodulin 2 L homeolog)
- tmod3.L (tropomodulin 3 L homeolog)
- tmod3.S (tropomodulin 3 S homeolog)
- tmod4.L (tropomodulin 4 L homeolog)
- tmod4.S (tropomodulin 4 S homeolog)
- twf1.L (twinfilin actin binding protein 1 L homeolog)
- twf1.S (twinfilin actin binding protein 1 S homeolog)
- twf2.L (twinfilin actin binding protein 2 L homeolog)
- twf2.S (twinfilin actin binding protein 2 S homeolog)
- XB5901009.L (uncharacterized XB5901009 L homeolog)

GO term: regulation of actin filament organization
Any process that modulates the frequency, rate or extent of actin filament organization.
Identifier: GO:0110053
Parent terms: is a regulation of actin cytoskeleton organization; is a regulation of supramolecular fiber organization
Regulates: regulates actin filament organization
Child terms with annotated genes: regulation of actin polymerization or depolymerization (58); regulation of actin filament bundle assembly (6); regulation of actin nucleation (3)
